# TG(18:2(9Z,12Z)/18:2(9Z,12Z)/22:6(4Z,7Z,10Z,13Z,16Z,19Z))[iso3]

Organism: Homo sapiens
Source: Harmonizome dataset HMDB Metabolites of Enzymes
Set type: metabolite
Association: protein-metabolite associations by manual literature curation
Measurement: association by literature curation

Genes (26):
- APOC2 (apolipoprotein C2)
- CEL (carboxyl ester lipase)
- CES1 (carboxylesterase 1)
- DGAT1 (diacylglycerol O-acyltransferase 1)
- DGAT2 (diacylglycerol O-acyltransferase 2)
- GPAT3 (glycerol-3-phosphate acyltransferase 3)
- LIPC (lipase C, hepatic type)
- LIPE (lipase E, hormone sensitive type)
- LIPF (lipase F, gastric type)
- LIPG (lipase G, endothelial type)
- LPL (lipoprotein lipase)
- MGLL (monoglyceride lipase)
- MOGAT1 (monoacylglycerol O-acyltransferase 1)
- MOGAT2 (monoacylglycerol O-acyltransferase 2)
- MOGAT3 (monoacylglycerol O-acyltransferase 3)
- MTTP (microsomal triglyceride transfer protein)
- P4HB (prolyl 4-hydroxylase subunit beta)
- PLB1 (phospholipase B1)
- PLIN4 (perilipin 4)
- PNLIP (pancreatic lipase)
- PNLIPRP1 (pancreatic lipase related protein 1)
- PNLIPRP2 (pancreatic lipase related protein 2 (gene/pseudogene))
- PNLIPRP3 (pancreatic lipase related protein 3)
- PNPLA2 (patatin like domain 2, triacylglycerol lipase)
- PNPLA3 (patatin like domain 3, 1-acylglycerol-3-phosphate O-acyltransferase)
- PNPLA4 (patatin like domain 4, phospholipase and triacylglycerol lipase)

Link: http://www.hmdb.ca/metabolites/HMDB10496
